Gene set: Hemiplegic migraine
Species: Homo sapiens
Database: Enrichr library Rare Diseases AutoRIF Gene Lists
Set type: genes associated with a disease
Resource: https://amp.pharm.mssm.edu/geneshot/

Genes (176):
ACE AFP AIF1 ANG ANK2 ARX ASL ATM ATP13A2 ATP1A1 ATP1A2 ATP1A3 ATP1A4 ATP1B2 ATP2A3 ATP2C2 ATP7A ATP7B ATXN3 BDNF BOK BRCA1 C3 CA1 CA2
CACNA1A CACNA1B CACNA1C CACNA1E CACNA1F CACNA1G CACNA2D1 CACNB1 CACNB2 CACNB4 CALB2 CALCRL CAPN11 CASK CAV2 CD14 CD4 CDKL5 CFI CFTR CLC CLCA2 CLCN2 CLIC5 COL4A1
COL4A2 COMT CSNK1D CXCL1 CYP3A5 DBH DRD2 ECD EGF EPM2A ESR1 FAS FOS GABBR1 GCH1 GDA GNA14 GRIA1 GRIA3 GRIK4 HCN1 HCN2 HCRTR1 HGF HP
HPCA ICAM1 IL10 IL6 INS INSR ITPK1 ITPR1 KCNA1 KCNA5 KCNA6 KCNAB3 KCNB2 KCNE2 KCNG4 KCNJ1 KCNJ5 KCNK12 KCNK18 KCNK2 KCNN3 KCNQ3 KCNS3 LGI1 LIF
LIPE LRP1 LYN MAK MAL MALL MARCO MIF MR1 MRPL44 MTHFR MUSK MVP MYOD1 NACC1 NAV1 NFIX NGF NHLRC1 NOTCH3 NPY NSD1 NUMB PALM PANX1
PGK1 PKD2 PMM2 PNKD POLE POLG PRDM16 PRKCSH PRKN PRRT2 PTGS2 RAMP1 RAN REN RYR1 RYR2 RYR3 SCN1A SCN2A SCN5A SCN9A SLC1A3 SLC24A3 SLC24A4 SLC2A1
SLC4A4 SLC6A4 SNAP25 SPTBN4 SRC STAM STRADA STX1A TERT TF TG TLE5 TNC TNF TOR2A TREX1 TRPM8 TRPV1 TRPV4 TTPA TYR UBC UNC13B UNG VIP
VPS13C
